resistance to chemicals: decreased (sordarin)
Saccharomyces cerevisiae S288C, Saccharomyces Genome Database phenotype annotations

Parent terms: is a resistance to chemicals: decreased

Genes whose perturbation gives this phenotype (5):
- RPL40B (ubiquitin-60S ribosomal protein eL40 RPL40B fusion protein): null, classical genetics, IC50 value for sordarin derivative GM193663 is at least 10-fold lower than that of the wt strain PMID:22995916
- HGH1 (Hgh1p): null, classical genetics, hypersensitive relative to wt PMID:39825589
- CPR7 (peptidylprolyl isomerase CPR7): null, classical genetics, hypersensitive relative to wt PMID:39825589
- RPL40A (ubiquitin-60S ribosomal protein eL40 RPL40A fusion protein): null, classical genetics, IC50 value for sordarin derivative GM193663 is at least 10-fold lower than that of the wt strain PMID:22995916
- EMW1 (tetratricopeptide repeat-containing protein EMW1): conditional, classical genetics, permissive temperature (25°C), moderately sensitive at permissive temperature, hypersensitive in an eft2 null background PMID:41806041
